Gene list: Bejel
Species: Homo sapiens
Database: Enrichr library Rare Diseases GeneRIF ARCHS4 Predictions
Set type: genes associated with a disease
Resource: https://www.ncbi.nlm.nih.gov/gene/about-generif

Genes (200):
OGFR LYN CCR1 OAS2 NINJ1 SBNO2 IL10RA TYROBP ARAP1 TRAF1 PLAUR IL17RA PLCB2 VNN2 LILRB2 HLA-E MGAT1 LILRA6 RASSF5 LGALS9 PPM1M CD300LB CD274 IRF7 CYBA
TMEM127 PIK3AP1 HLA-B PPP1R18 CFP GPSM3 IRF9 LCP2 EVI2B OGFRL1 PLEKHO2 P2RY13 LCP1 RNF19B CYTH1 NCF4 LITAF SAMD9 GLT1D1 TCIRG1 IL4R HCAR2 STXBP2 CSF2RB NFKB2
MAN2B1 EFHD2 UNC93B1 TLR4 LAPTM5 STAT6 CD4 EPSTI1 WAS FCGR2C NCF1C SLC15A3 MYD88 MPEG1 FCGRT TNFAIP2 IGSF6 FPR1 ARHGAP30 LRRC25 C5AR1 TNFRSF1B SLC43A2 EHD1 WIPF1
PARP14 NPL LILRB3 IFIT3 CHST15 HELZ2 OAS1 AQP9 NCF1 ARHGAP27 MNDA TYMP NADK ARRB2 GMIP APOBR IFNGR2 VAV1 CEACAM3 ITGAX IFIT2 ALOX5 RELB STX11 PARP10
GBP2 RPS6KA1 ADAM8 CASP4 TAP1 NCF2 LILRB1 SIRPA TRIM22 DPEP2 IL6R ELL CYTH4 MXD1 ADGRE5 FCER1G FCGR3A RHOG SIGLEC9 PTPRC SIGLEC14 ADGRE2 TLR2 CCR5 CLEC4E
HLA-A LSP1 MYO9B NOD2 SIGLEC1 VASP CD68 OSCAR FGL2 SIRPB1 ACSL1 PTAFR SQOR ADA2 TNFRSF14 SPI1 APBB1IP DDX60L CLEC7A GNAI2 CEBPB CYBB AP5B1 BCL3 NFAM1
CASP5 NCF1B VSIR FMNL1 CTSS PIK3R5 PARP12 IRF1 HCLS1 AMPD3 SECTM1 TREM1 TRIM25 DHX58 TNFRSF10C SMAP2 ABTB1 THEMIS2 NAMPT IFI30 PRKCD TNIP1 TLR8 CTSZ CDC42SE1
CD53 SIGLEC5 EMILIN2 APOBEC3A TBXAS1 HCK PLEKHO1 LILRB4 GPR84 PLBD1 ARHGAP25 TLR1 SIRPB2 MYO1F GRN ZDHHC18 FGR RNF149 PILRA AOAH ICAM1 ZC3H12A MX2 FPR2 ELF4
